Organism: Homo sapiens
Source: Probes & Drugs

Targets (6):
- ALDH1A1 (aldehyde dehydrogenase 1 family member A1): biochemical pActivity 5.5
- ALOX12 (arachidonate 12-lipoxygenase, 12S type): biochemical pActivity 5.5
- ERVW-4 (endogenous retrovirus group W member 4): biochemical pActivity 6.46
- RAB9A (RAB9A, member RAS oncogene family): biochemical pActivity 5.25
- RORC (RAR related orphan receptor C): biochemical pActivity 5.72
- TGR: biochemical pActivity 4.3

Compound: PT-101
